# candidiasis

Organism: Homo sapiens
Source: Harmonizome dataset DISEASES Text-mining Gene-Disease Association Evidence Scores
Set type: disease
Association: gene-disease associations from automated text-mining of biomedical literature
Measurement: association by text-mining

An opportunistic mycosis that involves fungal infection of the mouth, throat, skin, scalp, vagina, fingers, nails, bronchi, lungs, heart and brain by Candida species, of which Candida albicans is the most common. Systemic Candida infections are usually confined to severely immunocompromised persons. (Human Disease Ontology, DOID_1508)

Genes (274):
AIRE, CD4, SKAP2, CARD9, CA3, IFNG, ALLC, DENND2B, CNOT8, SEPTIN7, CD79A, CYP51A1, STAT1, FBXO3, LTF, NUDT10, TLR2, GDE1, TM2D2, MRC1, HSP90AA1, RPL10AP3, TNF, CLEC7A, IL17A,
STAT3, PES1, DEFB4A, MUC7, NUP85, IL12RB1, ISYNA1, STATH, PGK1, ALPG, ALPP, ALPL, TLR4, B2M, TLR6, MPO, ATP12A, ATP4A, IL4, CLEC4E, IL2, IL1A, ENO1, ALB, CST1,
S100A8, IL22, RPL10A, IL1B, UQCC1, NADK, IL23A, PSTPIP1, TLR1, IL17F, IARS1, IL10, IL17RA, ACSS2, CLEC4D, NAGK, TNFSF18, CYP2C19, SRPX2, SAP18, CSF2, PFKL, MBL2, LAMP2, CA6,
DEFA5, TANC2, HTN3, RFK, ORM1, PPAN, FN1, REG3G, S100A9, NLRP10, TRIM37, CDH1, RPL10, CXCL8, PIK3R4, MUC12, AVPR2, CDC14A, IGLV6-57, THEM5, TF, AGAP3, GAPDH, DOCK8, TREH,
ITGAM, PIK3C3, KCNRG, DUSP12, DUSP8, DCLRE1C, NLRP5, TCHH, IL6, MAST4, CD80, MYD88, CYP2C9, VPS4A, DIS3, CLEC6A, DPM1, MIR211, CACNA1B, ADSL, TPI1, PPP6R2, PKLR, ICAM1, C5,
IVD, EZR, LPO, CARTPT, MDH1, MTR, HAX1, BTNL2, CD86, LYZ, OAF, SEPTIN5, PHGDH, LSM1, HLA-C, IGHV3-30, PKM, GNPDA1, DEFB104B, DEFA1B, DEFA1, SPAG1, TECR, NAA50, HGS,
SYK, FLNC, CD99, LIN7A, INS, CCR6, PPIG, MGAT4C, KLB, DEFB103A, CCR5, LGALS3, ANO7L1, ART3, GOT1, ATP11A, ART1, FBP1, NLRP3, PNP, DEFB103B, IL18, CCL4, LACTB, FTH1,
FTL, CXXC5, CTTN, HLA-DRB1, GOT2, SUMF2, IFNGR1, ERAS, LIG4, TLR9, PTH, PLD1, SQLE, PIR, IMPA1, EXTL3, CYTIP, PKP1, F8, AJAP1, CD83, CD3G, TLR7, HAND1, NLRC4,
CTSD, BID, TACC3, LY75, ALOX15, PIAS1, BMP2K, TRIM24, OR6B2, GPR176, SH3BP5, CYSLTR2, DYNLT1, FOXG1, OR10R2, IL23R, GFI1, KAT8, KRT17, NDUFS3, CPB2, SH2D3C, CA1, PTPN12, MLLT1,
OR10K2, PTPRD, TP63, IL1RN, F2RL1, SMARCB1, IL2RG, HSH2D, DSC2, SIX2, SERPINB3, BCL10, JUP, RNASE2, PRB3, ADAM17, MALT1, ADAM10, MED12, CA4, HRH2, IL12B, TIA1, SI, ATRX,
PTPN11, NOCT, TGM2, CSF3, DEFB1, HPN, MYH9, MEGF6, LGALS4, IDO1, DES, PRRC2A, CD24, LAP3, CBS, LCN2, HBD, HK1, ALOX5, HBA1, DDC, TGFB2, SRCIN1, HBA2
